# regulation of branching morphogenesis of a nerve

Organism: Homo sapiens
Source: Gene Ontology annotations
Aspect: biological process
Evidence codes: IEA electronic annotation; IMP mutant phenotype; ISS sequence or structural similarity

Any process that modulates the frequency, rate or extent of branching morphogenesis of a nerve.

Genes annotated directly (3):
- LRRK2 (leucine rich repeat kinase 2): involved in, IMP PMID:21168496
- RTN4 (reticulon 4): involved in, ISS; IEA
- SHOX2 (SHOX homeobox 2): involved in, IEA

Further genes annotated to more specific terms (2):
MAP3K13, BCL11A

Identifier: GO:2000172
Parent terms: is a regulation of morphogenesis of a branching structure
Regulates: regulates branching morphogenesis of a nerve
Child terms with annotated genes: positive regulation of branching morphogenesis of a nerve (1); negative regulation of branching morphogenesis of a nerve (1)
